# SUMO ligase activity

Organism: Homo sapiens
Source: Harmonizome dataset GO Molecular Function Annotations 2025
Set type: molecular function
Association: gene-molecular function associations from curated gene annotations
Measurement: association by literature curation

Catalysis of the transfer of SUMO to a substrate protein via the reaction X-SUMO + S --> X + S-SUMO, where X is either an E2 or E3 enzyme, the X-SUMO linkage is a thioester bond, and the S-SUMO linkage is an isopeptide bond between the C-terminal amino acid of SUMO and the epsilon-amino group of lysine residues in the substrate. (Gene Ontology, GO_0061665)

Genes (14):
CBX4 EGR2 KIAA1586 NSMCE2 PIAS1 PIAS2 PIAS3 PIAS4 RANBP2 TRIM60 ZBED1 ZMIZ1 ZMIZ2 ZNF451

Link: http://amigo.geneontology.org/amigo/term/GO:0061665
